Disease: Cholestasis
Species: Homo sapiens
Database: DisGeNET, curated associations
UMLS: C0008370
Class: Disease or Syndrome

Associated genes (110):
- ABCC2 (ATP binding cassette subfamily C member 2): score 0.80; CTD, GENOMICS_ENGLAND; 5 papers
- CYP7A1 (cytochrome P450 family 7 subfamily A member 1): score 0.65; CTD; 2 papers
- ABCB11 (ATP binding cassette subfamily B member 11): score 0.60; CTD; 3 papers
- NR1H4 (nuclear receptor subfamily 1 group H member 4): score 0.60; CTD; 2 papers
- CAT (catalase): score 0.52; CTD; 1 papers
- ABCC3 (ATP binding cassette subfamily C member 3): score 0.52; CTD; 1 papers
- IGF1 (insulin like growth factor 1): score 0.51; CTD; 1 papers
- CFTR (CF transmembrane conductance regulator): score 0.50; GENOMICS_ENGLAND; 1 papers
- NQO1 (NAD(P)H quinone dehydrogenase 1): score 0.50; CTD; 1 papers
- CYP27A1 (cytochrome P450 family 27 subfamily A member 1): score 0.42; CTD; 1 papers
- POMC (proopiomelanocortin): score 0.42; CTD; 1 papers
- BCS1L (BCS1 ubiquinol-cytochrome c reductase complex chaperone): score 0.40; GENOMICS_ENGLAND; 2 papers
- BLVRA (biliverdin reductase A): score 0.40; CTD; 1 papers
- FGA (fibrinogen alpha chain): score 0.40; CTD; 1 papers
- NFE2L2 (NFE2 like bZIP transcription factor 2): score 0.35; CTD; 1 papers
- TNF (tumor necrosis factor): score 0.34; CTD; 1 papers
- MYO5B (myosin VB): score 0.33; GENOMICS_ENGLAND; 1 papers
- SLC51B (SLC51 subunit beta): score 0.33; CTD; 2 papers
- EGR1 (early growth response 1): score 0.32; CTD; 1 papers
- SERPINA1 (serpin family A member 1): score 0.32; CTD; 1 papers
- SLC51A (solute carrier family 51 member A): score 0.32; CTD; 2 papers
- CYP8B1 (cytochrome P450 family 8 subfamily B member 1): score 0.31; CTD; 1 papers
- DGUOK (deoxyguanosine kinase): score 0.31; GENOMICS_ENGLAND; 1 papers
- IL6 (interleukin 6): score 0.31; CTD; 1 papers
- MPV17 (mitochondrial inner membrane protein MPV17): score 0.31; GENOMICS_ENGLAND; 1 papers
- RDX (radixin): score 0.31; CTD; 1 papers
- HNF1B (HNF1 homeobox B): score 0.31; GENOMICS_ENGLAND; 1 papers
- SLC23A2 (solute carrier family 23 member 2): score 0.31; CTD; 1 papers
- MIR143 (microRNA 143): score 0.31; CTD; 1 papers
- AGT (angiotensinogen): score 0.30; CTD; 1 papers
- ALDH1B1 (aldehyde dehydrogenase 1 family member B1): score 0.30; CTD; 1 papers
- BAAT (bile acid-CoA:amino acid N-acyltransferase): score 0.30; GENOMICS_ENGLAND; 2 papers
- BCAT1 (branched chain amino acid transaminase 1): score 0.30; CTD; 1 papers
- MAPK14 (mitogen-activated protein kinase 14): score 0.30; CTD; 1 papers
- CYP1A2 (cytochrome P450 family 1 subfamily A member 2): score 0.30; CTD; 1 papers
- FAH (fumarylacetoacetate hydrolase): score 0.30; GENOMICS_ENGLAND; 1 papers
- GNAS (GNAS complex locus): score 0.30; GENOMICS_ENGLAND; 1 papers
- CXCL2 (C-X-C motif chemokine ligand 2): score 0.30; CTD; 1 papers
- ICAM1 (intercellular adhesion molecule 1): score 0.30; CTD; 1 papers
- ID4 (inhibitor of DNA binding 4): score 0.30; CTD; 1 papers
- CXCL8 (C-X-C motif chemokine ligand 8): score 0.30; CTD; 1 papers
- LIPA (lipase A, lysosomal acid type): score 0.30; GENOMICS_ENGLAND; 1 papers
- DNAJB9 (DnaJ heat shock protein family (Hsp40) member B9): score 0.30; CTD; 1 papers
- NOS2 (nitric oxide synthase 2): score 0.30; CTD; 2 papers
- SERPINE1 (serpin family E member 1): score 0.30; CTD; 1 papers
- SERPINA5 (serpin family A member 5): score 0.30; CTD; 1 papers
- PDYN (prodynorphin): score 0.30; CTD; 1 papers
- PON1 (paraoxonase 1): score 0.30; CTD; 1 papers
- MAPK13 (mitogen-activated protein kinase 13): score 0.30; CTD; 1 papers
- RELA (RELA proto-oncogene, NF-kB subunit): score 0.30; CTD; 1 papers
- SORT1 (sortilin 1): score 0.30; CTD; 1 papers
- CCL7 (C-C motif chemokine ligand 7): score 0.30; CTD; 1 papers
- SLC16A2 (solute carrier family 16 member 2): score 0.30; CTD; 1 papers
- SNAI1 (snail family transcriptional repressor 1): score 0.30; CTD; 1 papers
- SORL1 (sortilin related receptor 1): score 0.30; CTD; 1 papers
- AKR1D1 (aldo-keto reductase family 1 member D1): score 0.30; GENOMICS_ENGLAND; 0 papers
- SRP72 (signal recognition particle 72): score 0.30; CTD; 1 papers
- SULT2B1 (sulfotransferase family 2B member 1): score 0.30; CTD; 1 papers
- TLR2 (toll like receptor 2): score 0.30; CTD; 1 papers
- NR1H2 (nuclear receptor subfamily 1 group H member 2): score 0.30; CTD; 1 papers
- VCAM1 (vascular cell adhesion molecule 1): score 0.30; CTD; 1 papers
- VIL1 (villin 1): score 0.30; CTD; 1 papers
- REEP5 (receptor accessory protein 5): score 0.30; CTD; 1 papers
- F2RL3 (F2R like thrombin or trypsin receptor 3): score 0.30; CTD; 1 papers
- CYP7B1 (cytochrome P450 family 7 subfamily B member 1): score 0.30; CTD; 1 papers
- PAN2 (poly(A) specific ribonuclease subunit PAN2): score 0.30; CTD; 1 papers
- SLC23A1 (solute carrier family 23 member 1): score 0.30; CTD; 1 papers
- NR1H3 (nuclear receptor subfamily 1 group H member 3): score 0.30; CTD; 1 papers
- BTG3 (BTG anti-proliferation factor 3): score 0.30; CTD; 1 papers
- KANK1 (KN motif and ankyrin repeat domains 1): score 0.30; CTD; 1 papers
- LY96 (lymphocyte antigen 96): score 0.30; CTD; 1 papers
- HACL1 (2-hydroxyacyl-CoA lyase 1): score 0.30; CTD; 1 papers
- ERLEC1 (endoplasmic reticulum lectin 1): score 0.30; CTD; 1 papers
- TMED7 (transmembrane p24 trafficking protein 7): score 0.30; CTD; 1 papers
- HAO2 (hydroxyacid oxidase 2): score 0.30; CTD; 1 papers
- GTPBP2 (GTP binding protein 2): score 0.30; CTD; 1 papers
- WIPI1 (WD repeat domain, phosphoinositide interacting 1): score 0.30; CTD; 1 papers
- PGCKA1 (PDCD10 and GCKIII kinases associated 1): score 0.30; CTD; 1 papers
- SLC30A10 (solute carrier family 30 member 10): score 0.30; CTD; 1 papers
- BEX4 (brain expressed X-linked 4): score 0.30; CTD; 1 papers
- DNAJC12 (DnaJ heat shock protein family (Hsp40) member C12): score 0.30; CTD; 1 papers
- ALDH8A1 (aldehyde dehydrogenase 8 family member A1): score 0.30; CTD; 1 papers
- UBA5 (ubiquitin like modifier activating enzyme 5): score 0.30; CTD; 1 papers
- HSD3B7 (hydroxy-delta-5-steroid dehydrogenase, 3 beta- and steroid delta-isomerase 7): score 0.30; CTD; 1 papers
- NPL (N-acetylneuraminate pyruvate lyase): score 0.30; CTD; 1 papers
- CFHR5 (complement factor H related 5): score 0.30; CTD; 1 papers
- SLC10A7 (solute carrier family 10 member 7): score 0.30; CTD; 1 papers
- TMEM117 (transmembrane protein 117): score 0.30; CTD; 1 papers
- DGAT2 (diacylglycerol O-acyltransferase 2): score 0.30; CTD; 1 papers
- CADPS2 (calcium dependent secretion activator 2): score 0.30; CTD; 1 papers
- HOGA1 (4-hydroxy-2-oxoglutarate aldolase 1): score 0.30; CTD; 1 papers
- NIBAN1 (niban apoptosis regulator 1): score 0.30; CTD; 1 papers
- HJV (hemojuvelin BMP co-receptor): score 0.30; CTD; 1 papers
- NFXL1 (nuclear transcription factor, X-box binding like 1): score 0.30; CTD; 1 papers
- MBOAT1 (membrane bound glycerophospholipid O-acyltransferase 1): score 0.30; CTD; 1 papers
- RFLNB (refilin B): score 0.30; CTD; 1 papers
- MIRLET7B (microRNA let-7b): score 0.30; CTD; 1 papers
- MIRLET7I (microRNA let-7i): score 0.30; CTD; 1 papers
- MIR130B (microRNA 130b): score 0.30; CTD; 1 papers
- MIR185 (microRNA 185): score 0.30; CTD; 1 papers
- MIR190A (microRNA 190a): score 0.30; CTD; 1 papers
- MIR218-1 (microRNA 218-1): score 0.30; CTD; 2 papers
- MIR24-1 (microRNA 24-1): score 0.30; CTD; 1 papers
- MIR27B (microRNA 27b): score 0.30; CTD; 1 papers
- MIR99A (microRNA 99a): score 0.30; CTD; 1 papers
- MIR337 (microRNA 337): score 0.30; CTD; 1 papers
- MIR361 (microRNA 361): score 0.30; CTD; 1 papers
- MIR377 (microRNA 377): score 0.30; CTD; 1 papers
- MIR411 (microRNA 411): score 0.30; CTD; 1 papers
- MIR875 (microRNA 875): score 0.30; CTD; 1 papers
